Organism: Rattus norvegicus
Source: Rat Genome Database Pathway Ontology annotations
Evidence codes: ISO sequence orthology

Genes annotated directly: ISO from SMPDB (21):
Acaca Acat1 Acot12 Acss2 Acyp1 Akr1b1 Aldh2 Dlat Dld Glo1 Grhpr Hagh Ldhd Mdh1 Me1 Me2 Pc Pck1 Pdha1 Pdhb Pklr

Pathway: pyruvate kinase deficiency of red cells pathway
An inherited disorder affecting the red blood cells, resulting from alteration in the pyruvate metabolic pathway and manifesting in hemolytic anemia.
Identifier: PW:0001706
Synonyms: hemolytic anemia due to red cell pyruvate kinase deficiency pathway; PK deficiency pathway; pyruvate kinase deficiency of erythrocyte pathway; pyruvate kinase deficiency pathway
Parent terms: is a inborn error of pyruvate metabolism pathway
